SYNC (Homo sapiens): relations recorded in curated interaction databases

SYNC interacts with ACTA1 (IntAct) [PMID 32814053]; APC (IntAct/BioGRID) [PMID 28514442, 33961781]; ARHGEF6 (IntAct/BioGRID) [PMID 28514442, 33961781]; ARHGEF7 (IntAct/BioGRID) [PMID 28514442, 33961781]; ATP1A3 (IntAct) [PMID 32814053]; BCR (BioGRID) [PMID 33961781]; BICDL2 (BioGRID) [PMID 33961781]; CALCOCO2 (IntAct/BioGRID) [PMID 28514442, 33961781]; CCDC102A (IntAct/BioGRID) [PMID 28514442, 33961781]; CCDC136 (IntAct/BioGRID) [PMID 28514442, 33961781]; CEP250 (IntAct/BioGRID) [PMID 28514442, 33961781]; CEP55 (IntAct/BioGRID) [PMID 28514442, 33961781]; CPNE2 (BioGRID) [PMID 33961781]; DDX39A (BioGRID) [PMID 32393512]; DES (IntAct/BioGRID/HPRD) [PMID 11694502, 28514442, 33961781]; DTNA (HPRD) [PMID 11053421]; DUSP23 (BioGRID) [PMID 33961781]; EP300 (BioGRID) [PMID 33742100]; EPS15 (BioGRID) [PMID 33961781]; FGFR1OP2 (BioGRID) [PMID 33961781]; GAN (IntAct/BioGRID) [PMID 28514442, 33961781]; GCC2 (IntAct/BioGRID) [PMID 28514442, 33961781]; GEMIN5 (IntAct/BioGRID) [PMID 26496610]; GFAP (IntAct/BioGRID) [PMID 28514442, 32814053, 33961781]; GIT1 (IntAct/BioGRID) [PMID 28514442, 33961781].
SYNC interacts with GIT2 (IntAct/BioGRID) [PMID 28514442, 33961781]; GOLGA3 (IntAct/BioGRID) [PMID 28514442, 33961781]; GOLGA5 (IntAct/BioGRID) [PMID 28514442, 33961781]; GOLM2 (IntAct/BioGRID) [PMID 28514442, 33961781]; HSPE1 (IntAct/BioGRID) [PMID 30021884]; IKBKG (IntAct/BioGRID) [PMID 28514442, 33961781]; INA (IntAct/BioGRID) [PMID 28514442, 33961781]; ITSN1 (IntAct) [PMID 35914814]; KIF15 (IntAct/BioGRID) [PMID 28514442, 33961781]; KIF1B (IntAct) [PMID 32814053]; KLHL42 (IntAct/BioGRID) [PMID 28514442]; KRT14 (BioGRID) [PMID 33961781]; KRT16 (BioGRID) [PMID 33961781]; KRT23 (BioGRID) [PMID 33961781]; KRT27 (BioGRID) [PMID 33961781]; LMNA (BioGRID) [PMID 33961781]; MAGEE1 (BioGRID) [PMID 33961781]; MAML2 (BioGRID) [PMID 33961781]; MAP3K7 (IntAct/BioGRID) [PMID 28514442, 33961781]; MCC (IntAct/BioGRID) [PMID 28514442, 33961781]; NDC80 (IntAct/BioGRID) [PMID 28514442, 33961781]; NEFL (IntAct/BioGRID) [PMID 28514442, 32814053, 33961781]; NEFM (IntAct/BioGRID) [PMID 28514442, 33961781]; NES (IntAct/BioGRID) [PMID 28514442]; OBI1 (BioGRID) [PMID 33961781].
SYNC interacts with PECAM1 (IntAct) [PMID 32814053]; PLD1 (IntAct) [PMID 32814053]; PPA2 (IntAct/BioGRID) [PMID 28514442, 33961781]; PPL (BioGRID) [PMID 33961781]; PRPH (IntAct/BioGRID) [PMID 28514442, 33961781]; RAB5A (IntAct) [PMID 32814053]; RABEP1 (IntAct/BioGRID) [PMID 28514442, 33961781]; RNF123 (BioGRID) [PMID 29676528]; RUFY1 (IntAct/BioGRID) [PMID 28514442, 33961781]; SLMAP (IntAct/BioGRID) [PMID 28514442, 33961781]; SPDL1 (BioGRID) [PMID 33961781]; SYNM (IntAct/BioGRID) [PMID 28514442, 33961781]; TAB1 (IntAct/BioGRID) [PMID 28514442, 33961781]; THAP11 (IntAct/BioGRID) [PMID 28514442, 33961781]; TJAP1 (IntAct/BioGRID) [PMID 28514442, 33961781]; TNIP1 (IntAct/BioGRID) [PMID 28514442, 33961781]; TRAF3IP1 (IntAct) [PMID 31413325]; TUBGCP5 (BioGRID) [PMID 33961781]; UACA (IntAct/BioGRID) [PMID 28514442, 33961781]; VIM (IntAct/BioGRID) [PMID 26496610, 28514442, 32814053, 33961781, 35271311]; WFS1 (IntAct) [PMID 32814053].